superficial epidermolytic ichthyosis
Homo sapiens, GenCC gene-disease validity submissions

Identifier: MONDO:0007813

Genes (1):
- KRT2 (keratin 2): strong (autosomal dominant, Ambry Genetics); strong (autosomal dominant, Labcorp Genetics (formerly Invitae)) PMID:8077693 PMID:9204966; supportive (autosomal dominant, Orphanet) PMID:15949009; definitive (autosomal dominant, G2P) PMID:7524919 PMID:8077693; 1 more
